Germ cells
Homo sapiens, PanglaoDB

Organ: Reproductive
Germ layer: Mesoderm

Canonical markers (43):
MKI67 CAMK4 DYNLT1 RSBN1L SPATA18 DMC1 HOOK1 SYCP1 DDX4 BRCA1 EGR4 CABS1 ZAR1 SOHLH1 SMC1B ODF2 PGK2 H1-7 NR6A1 CHEK1 CREM GAPDHS TFAP2C PARN ZPBP2
PHF13 TNP1 MRPL14 PRM1 TAF7L SPATA12 MLH3 DNAH6 SPAG6 SLC25A31 TNP2 FKBP6 PRM3 MYO1D PRM2 POU5F1 DAZL SMCP

Other markers (104):
- ACTRT2 (actin related protein T2)
- ACYP1 (acylphosphatase 1)
- AKAP4 (A-kinase anchoring protein 4)
- AQP11 (aquaporin 11)
- ATL3 (atlastin GTPase 3)
- BCL2L14 (BCL2 like 14)
- CATSPERZ (catsper channel auxiliary subunit zeta)
- CBY2 (chibby family member 2)
- CCDC30 (coiled-coil domain containing 30)
- CCDC54 (coiled-coil domain containing 54)
- CCDC91 (coiled-coil domain containing 91)
- CDRT4 (CMT1A duplicated region transcript 4)
- CETN1 (centrin 1)
- CIMIP4 (ciliary microtubule inner protein 4)
- COX6B2 (cytochrome c oxidase subunit 6B2)
- COX7B2 (cytochrome c oxidase subunit 7B2)
- COX8C (cytochrome c oxidase subunit 8C)
- CREB3L4 (cAMP responsive element binding protein 3 like 4)
- CREB5 (cAMP responsive element binding protein 5)
- CRISP2 (cysteine rich secretory protein 2)
- CST8 (cystatin 8)
- DKKL1 (dickkopf like acrosomal protein 1)
- DMRT1 (doublesex and mab-3 related transcription factor 1)
- DMRTB1 (DMRT like family B with proline rich C-terminal 1)
- DNAAF1 (dynein axonemal assembly factor 1)
- DNAJB3P (DnaJ heat shock protein family (Hsp40) member B3, pseudogene)
- EGFR (epidermal growth factor receptor)
- FABP9 (fatty acid binding protein 9)
- FAM229A (family with sequence similarity 229 member A)
- FHL5 (four and a half LIM domains 5)
- GALNTL5 (polypeptide N-acetylgalactosaminyltransferase like 5)
- GARIN5A (golgi associated RAB2 interactor 5A)
- GCNA (germ cell nuclear acidic peptidase)
- GGNBP1 (gametogenetin binding protein 1 (pseudogene))
- GSG1 (germ cell associated 1)
- GTSF1 (gametocyte specific factor 1)
- H1-9P (H1.9 linker histone, pseudogene)
- H2AB1 (H2A.B variant histone 1)
- HMGB4 (high mobility group box 4)
- HSPB9 (heat shock protein family B (small) member 9)
- IQCF1 (IQ motif containing F1)
- IQCF3 (IQ motif containing F3)
- KIF2B (kinesin family member 2B)
- LDHC (lactate dehydrogenase C)
- LELP1 (late cornified envelope like proline rich 1)
- LRRC18 (leucine rich repeat containing 18)
- LRRC46 (leucine rich repeat containing 46)
- LRRC57 (leucine rich repeat containing 57)
- MAEL (maelstrom spermatogenic transposon silencer)
- MAGEA4 (MAGE family member A4)
- MARCHF11 (membrane associated ring-CH-type finger 11)
- MDN1 (midasin AAA ATPase 1)
- MEIG1 (meiosis/spermiogenesis associated 1)
- MLF1 (myeloid leukemia factor 1)
- MORN5 (MORN repeat containing 5)
- MOV10L1 (Mov10 like RNA helicase 1)
- MS4A5 (membrane spanning 4-domains A5)
- OSBP2 (oxysterol binding protein 2)
- OTUB2 (OTU deubiquitinase, ubiquitin aldehyde binding 2)
- PDCL2 (phosducin like 2)
- PGAM2 (phosphoglycerate mutase 2)
- PHF7 (PHD finger protein 7)
- PIWIL2 (piwi like RNA-mediated gene silencing 2)
- PLAAT5 (phospholipase A and acyltransferase 5)
- PPP3R2 (protein phosphatase 3 regulatory subunit B, beta)
- RBAKDN (RBAK downstream neighbor)
- RNF151 (ring finger protein 151)
- ROPN1 (rhophilin associated tail protein 1)
- ROPN1L (rhophilin associated tail protein 1 like)
- RSPH1 (radial spoke head component 1)
- SCP2D1 (SCP2 sterol binding domain containing 1)
- SLFNL1 (schlafen like 1)
- SMIM24 (small integral membrane protein 24)
- SORD (sorbitol dehydrogenase)
- SPA17 (sperm autoantigenic protein 17)
- SPATA19 (spermatogenesis associated 19)
- SPATA20 (spermatogenesis associated 20)
- SPATA24 (spermatogenesis associated 24)
- SPATA3 (spermatogenesis associated 3)
- SPATA33 (spermatogenesis associated 33)
- SPATA4 (spermatogenesis associated 4)
- SPATA46 (spermatogenesis associated 46)
- SPINK2 (serine peptidase inhibitor Kazal type 2)
- SPZ1 (spermatogenic leucine zipper 1)
- STRA8 (stimulated by retinoic acid 8)
- TCP11 (t-complex 11)
- TEKT1 (tektin 1)
- TESMIN (testis expressed metallothionein like protein)
- TEX101 (testis expressed 101)
- TEX15 (testis expressed 15, meiosis and synapsis associated)
- TEX35 (testis expressed 35)
- TMCO2 (transmembrane and coiled-coil domains 2)
- TMEM247 (transmembrane protein 247)
- TMEM53 (transmembrane protein 53)
- TPPP2 (tubulin polymerization promoting protein family member 2)
- TSACC (TSSK6 activating cochaperone)
- TSKS (testis specific serine kinase substrate)
- TSSK2 (testis specific serine kinase 2)
- TSSK3 (testis specific serine kinase 3)
- TSSK6 (testis specific serine kinase 6)
- TULP2 (TUB like protein 2)
- WDR5 (WD repeat domain 5)
- ZMYND19 (zinc finger MYND-type containing 19)
- ZNRF4 (zinc and ring finger 4)
